Disease: hereditary spastic paraplegia 35
Species: Rattus norvegicus
Database: Rat Genome Database disease ontology annotations
Description: A hereditary spastic paraplegia that has material basis in mutation in the FA2H gene on chromosome 16q23.1.
Identifier: DOID:0110786
Synonyms: autosomal recessive spastic paraplegia 35; autosomal recessive spastic paraplegia 35, with or without neurodegeneration; autosomal recessive spastic paraplegia type 35; dysmyelinating leukodystrophy and spastic paraparesis; dysmyelinating leukodystrophy and spastic paraparesis with or without dystonia; FA2H-RELATED CONDITION
Parent terms: is a autosomal recessive disease; is a hereditary spastic paraplegia
Evidence codes: ISO sequence orthology; ISS sequence or structural similarity

Genes annotated directly (2):
- Cyp2u1 (cytochrome P450, family 2, subfamily u, polypeptide 1): ISO from ClinVar PMID:16783378
- Fa2h (fatty acid 2-hydroxylase): ISO from OMIM; ISO from ClinVar PMID:15337768; ISS from MouseDO
